microRNA set: One carbon metabolism and related pathways
Species: Mus musculus
Database: miEAA, miRPathDB WikiPathways mature

microRNAs (2):
- mmu-miR-344g-5p
- mmu-miR-337-5p
